# TG(22:4(7Z,10Z,13Z,16Z)/o-18:0/22:5(7Z,10Z,13Z,16Z,19Z))

Organism: Homo sapiens
Source: Harmonizome dataset HMDB Metabolites of Enzymes
Set type: metabolite
Association: protein-metabolite associations by manual literature curation
Measurement: association by literature curation

Genes (34):
- CPT1B (carnitine palmitoyltransferase 1B)
- LIPF (lipase F, gastric type)
- PNLIP (pancreatic lipase)
- LIPA (lipase A, lysosomal acid type)
- PNPLA3 (patatin like domain 3, 1-acylglycerol-3-phosphate O-acyltransferase)
- APOB (apolipoprotein B)
- MOGAT3 (monoacylglycerol O-acyltransferase 3)
- LPL (lipoprotein lipase)
- APOA5 (apolipoprotein A5)
- MOGAT1 (monoacylglycerol O-acyltransferase 1)
- SLC27A1 (solute carrier family 27 member 1)
- APOA4 (apolipoprotein A4)
- CEL (carboxyl ester lipase)
- P4HB (prolyl 4-hydroxylase subunit beta)
- PNPLA4 (patatin like domain 4, phospholipase and triacylglycerol lipase)
- PNLIPRP2 (pancreatic lipase related protein 2 (gene/pseudogene))
- MTTP (microsomal triglyceride transfer protein)
- LIPG (lipase G, endothelial type)
- CETP (cholesteryl ester transfer protein)
- LIPC (lipase C, hepatic type)
- APOA1 (apolipoprotein A1)
- LIPE (lipase E, hormone sensitive type)
- APOC3 (apolipoprotein C3)
- MGLL (monoglyceride lipase)
- MOGAT2 (monoacylglycerol O-acyltransferase 2)
- CES1 (carboxylesterase 1)
- CPT1A (carnitine palmitoyltransferase 1A)
- PNLIPRP1 (pancreatic lipase related protein 1)
- DGAT1 (diacylglycerol O-acyltransferase 1)
- PLB1 (phospholipase B1)
- APOE (apolipoprotein E)
- CD36 (CD36 molecule (CD36 blood group))
- CPT2 (carnitine palmitoyltransferase 2)
- DGAT2 (diacylglycerol O-acyltransferase 2)

Link: http://www.hmdb.ca/metabolites/HMDB54907
